Transcription factor: Hr51 (Hormone receptor 51)
Species: Drosophila melanogaster
Database: TFLink, small- and large-scale evidence

Targets (53):
- TfIIB (Transcription factor IIB)
- CG10147 (uncharacterized protein)
- CG12214-RB
- CG30122-RB
- HmgZ (HMG protein Z)
- l(1)G0320 (lethal (1) G0320)
- CenG1A (Centaurin gamma 1A)
- Rme-8 (Receptor mediated endocytosis 8)
- aay (astray)
- Kif3C (Kinesin family member 3C)
- CG4294 (uncharacterized protein)
- CG11857 (uncharacterized protein)
- Bug22 (Basal body up regulated gene 22)
- fws (four way stop)
- jp (junctophilin)
- CHMP2B (Charged multivesicular body protein 2b)
- CG32017 (uncharacterized protein)
- RpS16 (Ribosomal protein S16)
- RpS3A (Ribosomal protein S3A)
- CG12402 (uncharacterized protein)
- CheA56a (Chemosensory protein A 56a)
- l(3)82Fd-RQ
- l(3)82Fd-RM
- CG8320 (uncharacterized protein)
- mRpS23 (mitochondrial ribosomal protein S23)
- Nacalpha (Nascent polypeptide associated complex protein alpha subunit)
- brm (brahma)
- CG18549 (uncharacterized protein)
- l(3)82Fd-RN
- RpS28b (Ribosomal protein S28b)
- CG30122 (uncharacterized protein)
- l(3)82Fd-RB
- Fkbp14 (FK506-binding protein 14)
- Bulli (bulli)
- Or88a (Odorant receptor 88a)
- Nup37 (Nucleoporin 37kD)
- Rme-8-RA
- RpS27 (Ribosomal protein S27)
- CG5535 (uncharacterized protein)
- CG3698 (uncharacterized protein)
- mlt (mulet)
- X11L (X11L)
- mtd (mustard)
- Arl1 (ADP ribosylation factor-like 1)
- l(3)82Fd-RJ
- Tcs5 (Threonyl-carbamoyl synthesis 5)
- REPTOR (Repressed by TOR)
- bcd (bicoid)
- Asator (asator)
- tzn (tenzing norgay)
- MYPT-75D (Myosin phosphatase targeting subunit 75D)
- Pex11
- l(3)82Fd-RG
